TAS2R5 IDG GPCR ARCHS4 coexpression
Homo sapiens, Enrichr library ARCHS4 IDG Coexp

Set type: genes whose expression correlates most with the named gene across public RNA-seq samples
Resource: http://amp.pharm.mssm.edu/archs4

Genes (299):
TRDMT1, TSLP, ENPP1, CDRT15P14, ZNF391, ZNF844, HLA-DRB7, PIGHP1, IL17RD, SLC22A13, NANOS3, TMEM267, CAMK1G, OTOP2, BMP8B, PRDM15, PSMD12P1, DIMT1, TCTA, RARS1P1, PIP4K2C, PRADC1P1, DND1P1, SUMO2P4, KHDRBS2,
RCN2, HHAT, ZAN, RP11-729L2.2, WDR97, ZNF737, KRT8P9, IGHV3-63, RP11-432N13.2, POLR3E, ETAA1, SEPTIN7P6, FEZF1, USP9YP3, BCRP7, INHCAP, RP11-90D4.4, ZNF474, GLULP3, ADCY10P1, CTD-2135J3.4, RP1-102G20.4, DZANK1, DUTP6, SPATA25,
FGF16, CHRNA7, DUTP7, RP11-552O4.2, OR52N4, OSTF1P1, RP11-1070B7.3, AP1M1, TMEM247, SPDYE14, TIGD3, SSX4B, RPL7AP25, OR2A4, CCDC188, CARD9, DTX2, IGKV1OR2-108, ZNRF2P2, RP11-748H22.1, CA4, UBL4B, NXPE2, DOP1B, CHCT1,
RP11-690G19.4, RP11-108O10.8, HCG4, DIPK2B, AC021876.4, OR2A1, PCDHGA10, RRAGD, SLC36A2, AC068533.7, MTND2P40, RP11-413E6.11, AC073410.1, FAM3D, ANKRD20A2P, BNIP3P28, TMX1, NXPE4, CNN3, PM20D2, ORAI3, RP11-187C18.4, RP11-638L3.4, SERPINE3, AC011155.1,
CLIC2, ZNF214, GALK2, NIF3L1, INSL5, ZNF611, AC009133.22, RP11-51L5.5, TIE1, FBXL8, GAS2, AP1B1P1, CTD-2521M24.13, TLL2, SLC26A3, RP11-106E7.1, RP11-215A19.2, RP11-93K22.1, RP11-460N20.7, RP4-591B8.2, EIF4BP9, ZNF552, RP11-477E3.2, SHH, OR7E12P,
LMLN, FAM24B, RPS15P9, RP11-345J4.5, BMS1P1, ABHD16B, SUPV3L1, PSMD4P1, SRI, MTCO1P15, CNNM1, RP11-1070A24.1, RP11-686D22.3, RBM39, UBE2FP3, ULBP3, IBTK, RP11-728K20.1, DNAJC10, PCNPP3, DTX2P1, NUTF2P2, RP11-295P22.2, RP11-1070B7.2, YJU2B,
RP11-277I20.3, CYP39A1, GCFC2, ZNF155, EXOSC5, RPL35AP23, RP11-266L9.4, CH507-216K13.1, RPL23AP61, PSPN, DDX10, RP11-114M5.3, RBM11, RP11-124L9.6, ARL14, OR2A20P, PIGR, NAA25, CPLANE1, RP11-429P3.2, GLULP4, RP11-252A24.2, MAP3K4, FLT3, CA7,
RP11-175B9.2, AC006116.22, AMER1, PCDHA2, DENR, RP11-51L5.7, ZNF689, RP11-231E6.3, ACSM5P1, PTGES3P2, ARF1P2, STX17, CYP7B1, SETDB1, DAND5, MORN3, ZNF613, UNC5D, UBIAD1, CCDC183, RP11-134E15.1, ZNF652, CYP2T1P, SLC35E2A, KRTAP5-9,
ANO5, DLD, SMN2, ABCD4, FREM3, MTND2P2, SPDYE12, RP11-480I12.9, RP11-35N6.6, TMEM186, GNAI3, CEACAM7, FADS1, RSL24D1, TEC, CA2, CDKAL1, PET117, EEF1A1P20, NFE2L3P1, TRMT11, RIPK2, ZNF451, SSX4, ACAD11,
CTB-159G17.4, NUDT18, RP11-428G5.7, SLC25A5P3, MTCYBP32, RP11-694I15.7, MCRIP2P1, AC005154.8, AC024937.6, TRDV1, ZNF839P1, ZNF550, FZD3, LARP4B, LATS1, KDM3A, RP11-613G13.1, GAB4, SLC10A5, RNF183, MRPS31P5, ACTR3C, ABHD14A, HMGB1P12, TMEM217,
ABHD18, ZNF157, NUP88, RBM12B, DDX3P1, RPL35P6, BIVM, SUOX, DDX11L16, NDUFA5, VSIG2, RP11-108M9.5, PRELID2, HSPE1P9, NPPB, KB-226F1.4, CLDN12, RP11-454L9.2, IGKV1OR-2, KRT8P15, CIMAP1A, RBMY1J, RBM33, KLF2P4, ELOCP19,
SDCBP2, CPSF6, OR7E128P, PCMT1, TAF8, NUDT11, RPL21P32, SUGT1P3, CTD-3006G17.2, RP1-317E23.6, VN1R76P, TLCD3A, MTCO1P22, ATXN3L, ERI2, C20orf96, TRBV11-1, AC011330.5, PGAM1P9, NAALAD2, CPLX4, KRABD1, TARS2, RP11-62J1.3
